Set: Increased Susceptibility To Fungal Infection MP:0005399
Species: Mus musculus
Database: Enrichr library MGI Mammalian Phenotype Level 4 2024
Set type: genes associated with a phenotype
Resource: http://www.informatics.jax.org/

Genes (23):
- Aire (autoimmune regulator)
- Akna (AT-hook transcription factor)
- Camp (cathelicidin antimicrobial peptide)
- Ccr1 (C-C motif chemokine receptor 1)
- Ccr5 (C-C motif chemokine receptor 5)
- Cebpb (CCAAT/enhancer binding protein beta)
- Cers3 (ceramide synthase 3)
- Clec4n (C-type lectin domain family 4, member n)
- Clec7a (C-type lectin domain family 7, member a)
- Csf2 (colony stimulating factor 2 (granulocyte-macrophage))
- DEFB4A
- Fut2 (fucosyltransferase 2)
- Git2 (GIT ArfGAP 2)
- Gpr34 (G protein-coupled receptor 34)
- Il22 (interleukin 22)
- Il6 (interleukin 6)
- Jdp2 (Jun dimerization protein 2)
- Mpo (myeloperoxidase)
- Ncf2 (neutrophil cytosolic factor 2)
- Plau (plasminogen activator, urokinase)
- Psme3 (proteaseome (prosome, macropain) activator subunit 3 (PA28 gamma, Ki))
- Ptx3 (pentraxin related gene)
- Tnf (tumor necrosis factor)
